MRPL34
Homo sapiens, Harmonizome dataset Pathway Commons Protein-Protein Interactions

mitochondrial ribosomal protein L34. Mammalian mitochondrial ribosomal proteins are encoded by nuclear genes and help in protein synthesis within the mitochondrion. Mitochondrial ribosomes (mitoribosomes) consist of a small 28S subunit and a large 39S subunit. They have an estimated 75% protein to rRNA composition compared to prokaryotic ribosomes, where this ratio is reversed. Another difference between mammalian mitoribosomes and prokaryotic ribosomes is that the latter contain a 5S rRNA. Among different species, the proteins comprising the mitoribosome differ greatly in sequence, and sometimes in biochemical properties, which prevents easy recognition by sequence homology. This gene encodes a 39S subunit protein. [provided by RefSeq, Jul 2008] (NCBI Entrez Gene Database, 64981)

Link: http://www.ncbi.nlm.nih.gov/gene/64981
Set type: interacting protein
Association: protein-protein associations from low-throughput or high-throughput protein-protein interaction data
Measurement: association by data aggregation

Genes (4):
APP HNF4A SUCLG1 SUCLG2
